Set: Idiopathic Nephrotic Syndrome
Species: Homo sapiens
Database: Harmonizome dataset DisGeNET Gene-Disease Associations
Link: https://www.disgenet.org/browser/0/1/0/C3496337
Set type: disease
Association: gene-disease associations curated from genetic association studies
Measurement: genetic association by data aggregation from genome-wide association and other genetic association studies

Genes (50):
PLG, TNF, MS4A1, AXDND1, INS, HLA-DQA1, TPT1, HLA-DRB1, IL17A, RBM45, ACE2, APOE, FCGR3B, SOD2, SCGB1A1, NR1I2, EDN1, ESPN, EDNRA, LPA, CD247, NPHS2, TRPC6, MTHFR, NPHS1,
FCGR3A, IL1B, FGF23, ACE, IL6, FCGR2A, REN, TLR3, KRT20, F5, CABIN1, CMIP, TBC1D9, POMC, UCHL1, ABCB1, PON1, SOST, HSP90AA1, ACTN4, HPGDS, CD80, MIF, TLR4, NR3C1
